Organism: Homo sapiens
Source: Enrichr library ProteomicsDB 2020
Set type: proteins with high abundance in a cell line or tissue by mass spectrometry
Resource: https://www.proteomicsdb.org/

Genes (132):
CNBP, TRERF1, TUBB8, PTS, UCHL1, EIF2S1, ITGB8, TUBA1C, MGAT2, EPHA2, CEBPB, RPP21, FABP5, MT2A, CBFA2T2, PLXNA2, ACTN1, CASZ1, SLC30A7, LATS1, MANSC1, GTF2IRD1, REST, G3BP1, CYC1,
NT5E, ARHGAP39, LYST, TTC21B, SERPINE1, CDK4, SIK2, ANXA5, POLI, FBXO11, IMPDH2, BCOR, NDEL1, HSPA13, USP40, LRRC14, DEGS1, CAV2, CSPP1, SNRNP35, FCER1G, IL18, CALML5, POSTN, LARP6,
SERINC3, APOC3, STX2, STARD13, CDV3, SERPINC1, TUBB6, SNX24, YWHAE, SERPINB2, PLAC8, TBX3, UAP1, KDM6A, PABPC1, FCHO2, ARF4, EVI5, FLNC, APOB, FAAP100, ADAT1, RBMS1, TPCN1, TRIO,
SDC2, EIF4A1, ZBTB2, RAB40C, SERPIND1, MARS1, DIABLO, F2, PLAUR, CLIC4, CHORDC1, PHF12, SNX14, RPL38, RPS12, TIMM9, AMOTL2, MYO1C, GNAI2, CAND2, DNAJC6, TRIM4, RPL9P8, FOSL1, ETS1,
HMGA1, RPS10, FHL2, PHGDH, SLC35A3, UGCG, SESN2, SMURF2, SQSTM1, TFPI2, RPL30, LSM1, EPC1, CAP2, SENP6, AHDC1, TNRC6C, GCLM, LMTK2, PRPF19, EPB41L3, SYNCRIP, BARD1, RGL2, INA,
CDA, SREBF2, HNRNPF, HBA2, PLCB4, PHF21A, SAC3D1

Gene list: Ovary OVCAR-8/ADR BTO:0004189 12h P003849-1
